microRNA set: cellular response to non-ionic osmotic stress (GO:0071471)
Species: Mus musculus
Database: miEAA, GO Annotations indirect mature

microRNAs (2):
mmu-miR-101a-3p, mmu-miR-26b-5p
